# majority die during first instar larval stage

Organism: Drosophila melanogaster
Source: FlyBase phenotype annotations (phenotypic class, or the anatomical structure affected)
Aspect: phenotypic class

A phenotype of a population that is the death of the majority of animals in that population during the first instar larval stage.

Genes whose perturbation gives this phenotype (4):
- Gas41 (Gas41): Gas41<NP2248> (recessive) PMID:25323651; Gas41<f05565> (recessive) PMID:25323651
- Irp-1A (Iron regulatory protein 1A): Irp-1A<KO> PMID:31784520
- cbt (cabut): cbt<D41> PMID:33558234
- SPARC (Secreted protein, acidic, cysteine-rich): SPARC<nm136> PMID:25529377

Further genes annotated to more specific terms (21):
- Apoltp (Apolipoprotein lipid transfer particle)
- Ca-beta (Ca2+-channel-protein-beta-subunit)
- Catsup (Catecholamines up)
- cpa (capping protein alpha)
- Inx2 (Innexin 2)
- KdelR (KDEL receptor)
- LanB1 (LanB1)
- Manf (Mesencephalic astrocyte-derived neurotrophic factor)
- NUCB1 (Nucleobindin 1)
- Oatp74D (Organic anion transporting polypeptide 74D)
- Pi4KIIIalpha (Phosphatidylinositol 4-kinase III alpha)
- RpS2 (Ribosomal protein S2)
- SdhA (Succinate dehydrogenase, subunit A (flavoprotein))
- slmb (supernumerary limbs)
- Tango1 (Transport and Golgi organization 1)
- Top2 (Topoisomerase 2)
- tpr (tracheal-prostasin)
- Treh (Trehalase)
- tup (tailup)
- usp (ultraspiracle)
- Ykt6 (YKT6 v-SNARE)

Identifier: FBcv:0002011
Parent terms: is a majority die during larval stage; is a some die during first instar larval stage
Child terms with annotated genes: lethal - all die during first instar larval stage (21)
